GABPA (GA binding protein transcription factor subunit alpha)
Homo sapiens, ChEA3 tissue library, lung

Content: genes co-expressed with the factor in samples of this tissue

Co-expressed genes (300):
PJA2, DDX6, ZNF24, RAP2A, NEK7, ZDHHC20, FBXL3, EFCAB14, ZMYND11, PRKAR1A, SERINC1, CDC42, CGGBP1, SACM1L, BCLAF1, CTSO, LEPR, MBNL1, KIDINS220, APPL1, ADD3, MAN1A1, SEPTIN2, ZNF25, OSBPL8,
IFIT5, VPS36, PNRC2, ITM2B, ADH1B, QKI, SLC40A1, SELENOP, RNF38, SF3B1, EPC2, SMARCA5, DYRK1A, KCTD12, ARHGEF6, RBL2, SCYL2, DDX17, PCMTD2, UBL3, C1QTNF7, ECM2, CYYR1, MEF2A, C5orf24,
PPP2R5A, EIF4EBP2, CELF2, SPIN1, ROCK1, MOB1A, TRAPPC11, IKZF5, RAB11FIP2, SMARCA2, RGL1, ERAP1, CYBRD1, UBR2, BICRAL, UFL1, ZDHHC17, SPCS3, MIER3, BMP5, RCOR3, GIMAP8, AKAP11, LIFR, LYSMD3,
TRMT13, BTN3A3, GNAQ, DCP2, EDNRB, MORC3, SCN7A, MDFIC, CMPK1, ARL5A, FAM8A1, HIPK3, TNKS2, RAB6A, CREB1, TOP2B, SH3GLB1, KDR, SNRK, SAP30L, DNAJB14, EDNRA, MANEA, PUM2, MARF1,
EOGT, AQP4, NPNT, RAP1A, CD93, P2RY14, PPM1A, SPARCL1, NDFIP1, FAM13B, CLIC4, FLI1, ZHX1, ZBTB14, HCFC2, FZD1, CCDC82, TXNDC16, MIER1, MTM1, EPS15, PDIK1L, CD36, DESI2, FMO2,
PGGT1B, SPOPL, SCP2, CSDE1, CPNE3, LMBRD1, LATS1, SH3BP5, C2CD5, MBNL2, BTN3A1, SNX1, CLIC5, SCARB2, BMPR2, JAK2, LIG4, IL6ST, HNRNPDL, C1orf198, KAT2B, GPD1L, PPP4R3B, WDR26, MATR3,
GPC3, MYH10, ERG, FBXL5, USP12, C6orf62, SLK, STAM2, PAFAH1B1, KITLG, PPP1CB, DKK2, PHF10, MEF2C, TSPAN12, GIMAP6, VEZF1, ADGRL2, KLHDC1, API5, ABCA8, LUM, WAPL, ARRDC3, COL6A6,
CALCOCO1, DPYD, SMAD4, ANO6, GUCY1A1, CALCRL, CALM1, PCNP, ZEB2, FAM111A, ZBTB44, CUL5, TBC1D2B, GAB1, MAMDC2, TAB2, WWC2, NFYB, TEK, A2M, NAB1, ZNF33A, PBRM1, MTMR10, SENP6,
IGIP, DACH1, SETD2, KIAA0408, PLXDC2, PRKG1, FHL5, ZC3H11A, VEGFD, ANOS1, RTKN2, CMKLR1, BNIP2, RBM26, NDNF, MBNL3, SH3D19, PPP6C, TRAK2, PHACTR2, CDH5, CGNL1, LNPEP, RGS5, PTPRB,
SP1, PI4K2B, KAT6B, RMND5A, SGCG, CDKN1B, ENPP2, SPON1, ARPP19, MOB1B, TACC1, RNF6, TBCEL, PLCL1, ZRANB2, TPP2, ITGA8, PIK3CA, OGA, TMX3, CCNY, TMF1, TRPC6, ARHGAP31, C1orf115,
CTDSP2, GUCY1A2, SLC25A46, EPB41L5, CCSAP, ADGRF5, YAP1, SGMS1, RASL12, TIA1, FEM1B, RNF146, TIMP3, RIPK1, CASD1, ZBTB6, STOM, ZNF33B, CCDC85A, SAMD9L, ARPC5, GTF2A1, PDCD6IP, FAM162B, ADD1,
ACTR2, SLC44A2, MTR, EIF4B, LYVE1, SEPTIN10, PROS1, TXNIP, YPEL2, SAMHD1, ZBTB1, TBC1D9, FCHSD2, RP5-1052I5.2, MTURN, MTMR6, KLHL24, ARGLU1, CD302, DOK6, LMO7, ITSN2, SAR1A, SETX, NUDT3
